Organism: Homo sapiens
Source: Probes & Drugs

Targets (5):
- CYP2C9 (cytochrome P450 family 2 subfamily C member 9): biochemical pActivity 5.96
- SCN1A (sodium voltage-gated channel alpha subunit 1): biochemical pActivity 5.06; cellular pActivity 5.06
- SCN2A (sodium voltage-gated channel alpha subunit 2): biochemical pActivity 6.4; cellular pActivity 6.4
- SCN8A (sodium voltage-gated channel alpha subunit 8): biochemical pActivity 5.96; cellular pActivity 5.96
- SCN9A (sodium voltage-gated channel alpha subunit 9): biochemical pActivity 7.78; cellular pActivity 7.68

Compound: PF-05186462
